hydrogen peroxide biosynthetic process
Bos taurus, Gene Ontology annotations

The chemical reactions and pathways resulting in the formation of hydrogen peroxide (H2O2), a potentially harmful byproduct of aerobic cellular respiration which can cause damage to DNA.

Identifier: GO:0050665
Synonyms: H2O2 biosynthetic process; hydrogen peroxide anabolism; hydrogen peroxide biosynthesis; hydrogen peroxide formation; hydrogen peroxide generation; hydrogen peroxide synthesis
Parent terms: is a hydrogen peroxide metabolic process; is a reactive oxygen species biosynthetic process
Aspect: biological process
Evidence codes: IEA electronic annotation; ISS sequence or structural similarity

Genes annotated directly (4):
- ACOX1 (acyl-CoA oxidase 1): involved in, ISS
- DUOX1 (dual oxidase 1): involved in, IEA
- DUOXA1 (dual oxidase maturation factor 1): involved in, IEA
- SOD1 (superoxide dismutase 1): involved in, ISS
